Organism: Mus musculus
Source: Alliance of Genome Resources curated wild-type expression (part 6 of 6)
Aspect: anatomical structure

Genes expressed here, continued:
- Gmeb1: (TS23, RNA in situ)
- H1f10: (TS23, RNA in situ) PMID:21267068
- Ntm: (TS22, RNA in situ) PMID:14681479
- Sdhd: (TS22, RNA in situ) PMID:14681479
- Zbtb6: (TS23, RNA in situ)
- Sox13: (TS23, RNA in situ)
- Hoxc8: (TS28, RT-PCR); (TS23, RNA in situ)
- Cops2: (TS22, RNA in situ) PMID:14681479; (TS23, RNA in situ)
- Evi5: (TS23, RNA in situ)
- Ube2j1: (TS28, knock-in reporter) PMID:24194600
- Vps39 (VPS39 HOPS complex subunit): (TS28, knock-in reporter) PMID:24194600
- Kdm1a: (TS22, RNA in situ)
- Ar: (TS23, RNA in situ) PMID:9533962; (TS25, RNA in situ) PMID:9533962; 2 more
- Slc32a1: (TS22, RNA in situ) PMID:14681479
- Rras: (TS28, RT-PCR)
- Zfp276: (TS23, RNA in situ)
- Skint11: (TS28, RT-PCR) PMID:18408721
- Nnt: (TS22, RNA in situ) PMID:14681479
- Cox5b (cytochrome c oxidase subunit 5B): (TS22, RNA in situ) PMID:14681479
- Zfp991: (TS23, RNA in situ)
- Zfp423: (TS22, RNA in situ) PMID:17953485; (TS22, RNA in situ) PMID:14681479
- Dnajc30: (TS28, knock-in reporter) PMID:24194600
- Zfp868: (TS23, RNA in situ)
- Tspan8: (TS22, RNA in situ) PMID:15556938
- Map3k12: (TS23, RNA in situ)
- Uqcr10: (TS22, RNA in situ) PMID:14681479
- Pde3b: (TS22, RNA in situ) PMID:14681479
- Rab25: (TS23, RNA in situ) PMID:21267068
- Tyms: (TS28, knock-in reporter) PMID:24194600; (TS22, RNA in situ) PMID:14681479
- Inppl1: (TS28, RT-PCR) PMID:10610720
- Cdan1: (TS28, knock-in reporter) PMID:24194600
- Adgrg6: (TS28, knock-in reporter) PMID:31215653
- Ncald (neurocalcin delta): (TS28, knock-in reporter) PMID:24194600
- Gm4258: (TS27, RNA in situ); (TS23, RNA in situ)
- Bfar: (TS23, RNA in situ)
- Akap19: (TS27, RNA in situ); (TS23, RNA in situ)
- Cck: (TS28, knock-in reporter) PMID:24194600; (TS22, RNA in situ) PMID:17953485; 2 more
- Lzts2: (TS22, RNA in situ) PMID:21949185
- Ncoa5: (TS28, knock-in reporter) PMID:24194600
- Il11ra1: (TS28, RT-PCR) PMID:9073505
- Bag1: (TS28, RT-PCR)
- Dctn2: (TS28, knock-in reporter) PMID:24194600
- Trp53bp2: (TS22, RNA in situ) PMID:14681479
- Adam2 (a disintegrin and metallopeptidase domain 2): (TS28, RT-PCR)
- Bspry: (TS23, RNA in situ)
- Fut9 (fucosyltransferase 9): (TS23, RNA in situ)
- Cidec: (TS28, RT-PCR)
- Zdhhc7: (TS23, RNA in situ)
- Mkrn1: (TS23, RNA in situ)
- Zfp668: (TS23, RNA in situ)
- Samd1: (TS24, RT-PCR) PMID:36810619; (TS26, RT-PCR) PMID:36810619
- Gata3: (TS23, RNA in situ); (TS23, RNA in situ) PMID:21267068; 2 more
- Eras (ES cell-expressed Ras): (TS28, RT-PCR) PMID:28117393
- Wnk1: (TS22, RNA in situ) PMID:14681479
- Acadm (acyl-Coenzyme A dehydrogenase, medium chain): (TS22, RNA in situ) PMID:14681479
- Tbx20: (TS23, RNA in situ) PMID:21267068
- Meox1: (TS23, RNA in situ)
- Cx3cr1: (TS23, RNA in situ)
- Zfp287: (TS23, RNA in situ)
- Prickle3: (TS23, RNA in situ)
- Arglu1: (TS28, RT-PCR) PMID:30698747
- Myocd: (TS28, knock-in reporter) PMID:25174608; (TS28, northern) PMID:12640126; 2 more
- Alg2: (TS28, knock-in reporter) PMID:24194600
- Ywhaz: (TS28, RT-PCR)
- Hand1: (TS23, RNA in situ); (TS22, RNA in situ) PMID:14681479
- Sem1: (TS22, RNA in situ) PMID:14681479; (TS28, RT-PCR)
- Zfp689: (TS23, RNA in situ)
- Trim25: (TS22, RNA in situ) PMID:14681479
- Coro6: (TS28, RT-PCR) PMID:25313962
- Plcd3: (TS22, RNA in situ) PMID:14681479
- Ankfy1: (TS23, RNA in situ); (TS28, knock-in reporter) PMID:24194600
- Trip12: (TS23, RNA in situ)
- Lgi4 (leucine-rich repeat LGI family, member 4): (TS28, knock-in reporter) PMID:24194600
- Phf21b: (TS23, RNA in situ)
- Asf1a: (TS28, knock-in reporter) PMID:24194600; (TS23, RNA in situ)
- Slc22a17: (TS22, RNA in situ) PMID:14681479
- Hey1: (TS23, RNA in situ)
- Psmd12: (TS23, RNA in situ) PMID:21267068
- Ndn: (TS22, RNA in situ) PMID:14681479
- Pde4d: (TS22, RNA in situ) PMID:14681479
- Ywhah: (TS22, RNA in situ) PMID:14681479; (TS28, RT-PCR)
- Zfp369: (TS23, RNA in situ)
- Rbl2: (TS28, knock-in reporter) PMID:24194600
- Dicer1: (TS22, RNA in situ) PMID:14681479
- Src: (TS28, RT-PCR)
- Ciz1: (TS28, RT-PCR) PMID:22366453; (TS23, RNA in situ)
- E4f1 (E4F transcription factor 1): (TS23, RNA in situ); (TS22, RNA in situ) PMID:14681479
- Mtmr3: (TS28, knock-in reporter) PMID:24194600
- Hmgcs1: (TS22, RNA in situ) PMID:14681479
- Pax5: (TS23, RNA in situ)
- Otx1: (TS22, RNA in situ) PMID:17953485; (TS22, RNA in situ) PMID:14681479
- Kitl: (TS22, RNA in situ) PMID:14681479
- Sprr2b: (TS23, RNA in situ) PMID:21267068
- Nmnat3: (TS26, RT-PCR) PMID:23082226
- Zfp597: (TS23, RNA in situ)
- Exo1: (TS23, RNA in situ) PMID:21267068
- Zfp521: (TS23, RNA in situ)
- Klf10: (TS23, RNA in situ)
- Atp5pd: (TS22, RNA in situ) PMID:14681479
- Aqp11: (TS28, knock-in reporter) PMID:24194600
- Tpcn1: (TS28, knock-in reporter) PMID:24194600
- Ccdc92: (TS28, knock-in reporter) PMID:24194600
- Plet1: (TS28, RT-PCR) PMID:27914912
- Tead4: (TS23, RNA in situ)
- Agpat1: (TS28, knock-in reporter) PMID:24194600
- Tpm2 (tropomyosin 2, beta): (TS23, RNA in situ)
- Ece2: (TS28, northern) PMID:10811845
- Apln (apelin): (TS28, knock-in reporter) PMID:24194600
- Mir7-1: (TS28, RT-PCR) PMID:30982661
- Klf9 (Kruppel-like transcription factor 9): (TS28, knock-in reporter) PMID:24194600; (TS24, RNA in situ) PMID:11335124; 1 more
- Slc19a1: (TS22, RNA in situ) PMID:12466854
- Nsmaf: (TS23, RNA in situ)
- Slc6a11: (TS28, RT-PCR)
- Foxa1: (TS26, immunohistochemistry) PMID:15567715; (TS25, RNA in situ); 5 more
- Smarcc1: (TS23, RNA in situ)
- Nfe2l1 (nuclear factor, erythroid derived 2,-like 1): (TS23, RNA in situ)
- Htr7: (TS28, RT-PCR)
- Itgb5: (TS28, RT-PCR)
- Gstt2 (glutathione S-transferase, theta 2): (TS28, RT-PCR)
- Snai3: (TS23, RNA in situ)
- E2f6: (TS23, RNA in situ)
- Reln: (TS28, RNA in situ)
- Bcat2: (TS22, RNA in situ) PMID:14681479
- Rpe (ribulose-5-phosphate-3-epimerase): (TS22, RNA in situ) PMID:14681479
- Dll1: (TS22, RNA in situ) PMID:14681479
- Cdh4: (TS22, RNA in situ) PMID:14681479; (TS23, RNA in situ); 1 more
- Spopl: (TS23, RNA in situ)
- Ibtk: (TS23, RNA in situ)
- Prlr: (TS28, RT-PCR)
- Vegfd: (TS25, RNA in situ) PMID:9622638
- Hmga2: (TS26, RT-PCR) PMID:19303107; (TS26, immunohistochemistry) PMID:19303107; 1 more
- Gtf2h4: (TS23, RNA in situ)
- Zfp61: (TS23, RNA in situ)
- Zfp219 (zinc finger protein 219): (TS23, RNA in situ) PMID:21267068
- Atp5po: (TS28, knock-in reporter) PMID:24194600; (TS22, RNA in situ) PMID:12466854
- Grm3 (glutamate receptor, metabotropic 3): (TS28, RT-PCR); (TS22, RNA in situ) PMID:14681479; 1 more
- Retsat: (TS28, knock-in reporter) PMID:24194600
- Nrf1: (TS23, RNA in situ)
- Dnase1l2: (TS28, knock-in reporter) PMID:24194600
- Cnot2: (TS28, western) PMID:21741365
- Bmal2: (TS23, RNA in situ)
- Zfp580: (TS23, RNA in situ)
- Dnajc16: (TS28, knock-in reporter) PMID:24194600
- Paqr5: (TS27, RNA in situ)
- Zfp59: (TS23, RNA in situ)
- Lrrc49: (TS28, knock-in reporter) PMID:24194600
- Adi1: (TS22, RNA in situ) PMID:14681479
- Pcdh11x: (TS23, RNA in situ) PMID:21267068
- Cers6: (TS23, RNA in situ)
- Wdr12: (TS28, knock-in reporter) PMID:24194600
- Hpse2: (TS22, RT-PCR) PMID:25145936; (TS23, RT-PCR) PMID:20560210; 3 more
- Irx6: (TS23, RNA in situ)
- Etv4 (ets variant 4): (TS23, RNA in situ); (TS22, RNA in situ)
- Zfp469: (TS23, RNA in situ) PMID:21267068
- Gabrb1: (TS22, RNA in situ) PMID:17953485; (TS22, RNA in situ) PMID:14681479
- Socs1 (suppressor of cytokine signaling 1): (TS28, knock-in reporter) PMID:24194600
- Gtf3a: (TS23, RNA in situ)
- Cdh3: (TS22, RNA in situ) PMID:14681479
- Izumo1r: (TS28, knock-in reporter) PMID:24194600
- Zfy1 (zinc finger protein 1, Y-linked): (TS23, RNA in situ)
- Tacr3: (TS22, RNA in situ) PMID:14681479
- B3gnt2: (TS28, RT-PCR)
- Kdm4c (lysine (K)-specific demethylase 4C): (TS23, RNA in situ)
- Clca3a1: (TS23, RNA in situ) PMID:21267068
- Prmt2: (TS22, RNA in situ) PMID:14681479
- Max: (TS23, RNA in situ)
- Zmym2: (TS23, RNA in situ)
- Hagh: (TS22, RNA in situ) PMID:14681479
- Rnf6: (TS23, RNA in situ)
- Abcd1: (TS22, RNA in situ) PMID:14681479; (TS23, RNA in situ)
- Dhcr24: (TS22, RNA in situ) PMID:14681479
- Snx31: (TS24, RT-PCR) PMID:19494835; (TS26, RT-PCR) PMID:19494835; 2 more
- Pcdh9: (TS28, knock-in reporter) PMID:24194600
- Glmn: (TS23, RNA in situ)
- Crip2 (cysteine rich protein 2): (TS23, RNA in situ)
- Tfeb: (TS23, RNA in situ)
- Epcam: (TS23, RNA in situ) PMID:21267068; (TS22, RNA in situ) PMID:14681479
- Sv2b: (TS22, RNA in situ) PMID:14681479
- Sacm1l: (TS28, knock-in reporter) PMID:24194600
- Klhdc7a: (TS28, knock-in reporter) PMID:24194600
- Rmi2: (TS23, RNA in situ) PMID:21267068
- Prkar2a: (TS28, RT-PCR)
- Amer2: (TS22, RNA in situ) PMID:20503382
- Zscan5b: (TS23, RNA in situ)
- Lpar1: (TS28, RT-PCR); (TS28, knock-in reporter) PMID:24194600
- Bambi: (TS23, RNA in situ) PMID:21267068; (TS23, RNA in situ); 2 more
- Rara: (TS28, RNA in situ); (TS28, RT-PCR); 2 more
- Cdh1: (TS22, RNA in situ) PMID:14681479; (TS28, RT-PCR)
- Epha8: (TS23, RNA in situ) PMID:21267068; (TS22, RNA in situ) PMID:14681479
- Pex2: (TS23, RNA in situ)
- Pfkfb2: (TS22, RNA in situ) PMID:14681479
- Ifitm1: (TS23, RNA in situ) PMID:21267068
- Cbx5: (TS22, RNA in situ) PMID:14681479
- Nrn1 (neuritin 1): (TS23, RNA in situ) PMID:21267068
- Prkci: (TS24, RNA in situ) PMID:16931174; (TS22, RNA in situ) PMID:16931174; 1 more
- Casp2: (TS28, RT-PCR)
- Atp2b4: (TS26, RNA in situ) PMID:10434059
- Prdm6: (TS28, RT-PCR) PMID:16537907; (TS23, RNA in situ) PMID:16537907
- Nfe2: (TS23, RNA in situ)
- Usp25: (TS28, RT-PCR) PMID:25313962
- Idh1: (TS22, RNA in situ) PMID:14681479
- Nmnat2: (TS26, RT-PCR) PMID:23082226
- Rtn4: (TS23, RNA in situ)
- Stk25: (TS22, RNA in situ) PMID:14681479
- Adipor2: (TS28, knock-in reporter); (TS28, RT-PCR)
- Frzb: (TS22, RNA in situ) PMID:14681479; (TS28, RT-PCR)
- Baz1b: (TS23, RNA in situ)
- Kmt2c: (TS23, RNA in situ)
- Obox4: (TS23, RNA in situ)
- Unc13b: (TS28, knock-in reporter) PMID:24194600
- Cpxm1: (TS22, RNA in situ) PMID:14681479
- Mcam: (TS28, knock-in reporter) PMID:24194600
- Zfp715: (TS23, RNA in situ)
- Snapin: (TS28, knock-in reporter) PMID:24194600
- Baz1a: (TS23, RNA in situ)
- Pax2: (TS28, RNase protection) PMID:8517925; (TS23, RNA in situ)
- Mfng: (TS23, RNA in situ) PMID:21267068; (TS22, RNA in situ) PMID:14681479
- Cops6: (TS23, RNA in situ)
- Stxbp1: (TS28, knock-in reporter) PMID:24194600
- Khdrbs3: (TS28, knock-in reporter) PMID:24194600
- Bcl2l1 (BCL2-like 1): (TS28, RT-PCR)
- Tle3: (TS22, RNA in situ) PMID:14681479
- Itga3: (TS22, RNA in situ) PMID:14681479
- Wnt5b: (TS28, RT-PCR)
- Ncam1: (TS23, RNA in situ) PMID:21267068
- Ptger2: (TS28, RT-PCR); (TS28, knock-in reporter) PMID:24194600
- Plcb1: (TS22, RNA in situ) PMID:14681479
- Htr4: (TS23, RNA in situ); (TS28, RT-PCR)
- Pex14: (TS22, RNA in situ) PMID:14681479
- Ikzf2: (TS23, RNA in situ)
- Hmgn3: (TS23, RNA in situ)
- Shtn1: (TS23, RNA in situ) PMID:21267068
- Egr4: (TS23, RNA in situ)
- Ranbp2: (TS28, knock-in reporter) PMID:24194600
- Ang (angiogenin, ribonuclease, RNase A family, 5): (TS28, knock-in reporter) PMID:24194600
- Tmem254: (TS23, RNA in situ) PMID:21267068
- Acad9: (TS22, RNA in situ) PMID:14681479
- Sel1l (sel-1 suppressor of lin-12-like (C. elegans)): (TS23, RNA in situ)
- Zfp655: (TS23, RNA in situ)
- Zfp846: (TS23, RNA in situ)
- Acss1: (TS22, RNA in situ) PMID:14681479
- Acaca: (TS22, RNA in situ) PMID:14681479
- Cavin3: (TS28, knock-in reporter) PMID:24194600
- Negr1: (TS22, RNA in situ) PMID:14681479
- Ogt: (TS22, RNA in situ) PMID:14681479
- Cited2: (TS22, RNA in situ) PMID:14681479
- Gpr19: (TS28, RT-PCR)
- Dlx1: (TS23, RNA in situ)
- Mdp1: (TS28, knock-in reporter) PMID:24194600
- Dlst: (TS22, RNA in situ) PMID:14681479
- Cdo1: (TS22, RNA in situ) PMID:14681479
- Hspb8: (TS22, RNA in situ) PMID:14681479
- Gsta1: (TS22, RNA in situ) PMID:14681479
- Hbq1a: (TS28, knock-in reporter) PMID:24194600
- Bex4: (TS28, knock-in reporter) PMID:24194600
- Zfp862-ps: (TS23, RNA in situ)
- Zfp612: (TS23, RNA in situ)
- Uty: (TS23, RNA in situ)
- Ppard: (TS28, RT-PCR)
- Lpxn (leupaxin): (TS23, RNA in situ)
- Paral1 (PPARG activating RBM14 associated lncRNA 1): (TS23, RNA in situ) PMID:21267068
- Usp16: (TS22, RNA in situ) PMID:14681479
- Aprt: (TS22, RNA in situ) PMID:14681479
- Tgif2: (TS28, RT-PCR) PMID:15749073; (TS26, RT-PCR) PMID:15749073; 1 more
- Sap30bp: (TS23, RNA in situ)
- Ciita: (TS23, RNA in situ)
- Trbv14: (TS28, RT-PCR)
- Barhl1: (TS23, RNA in situ)
- Clca1: (TS26, RNA in situ); (TS22, RNA in situ)
- Ptgr1: (TS23, RNA in situ)
- Mmd: (TS23, RNA in situ) PMID:21267068
- Tmem50b: (TS22, RNA in situ) PMID:14681479
- Peg3: (TS23, RNA in situ)
- Hmgn1: (TS22, RNA in situ) PMID:12466854; (TS22, RNA in situ) PMID:14681479
- Erc2: (TS23, RNA in situ) PMID:21267068
- Suv39h1: (TS22, RNA in situ) PMID:14681479
- Zfp932: (TS23, RNA in situ)
- Arid3a: (TS28, knock-in reporter) PMID:24194600; (TS23, RNA in situ)
- Zic4 (zinc finger protein of the cerebellum 4): (TS23, RNA in situ)
- Hirip3: (TS28, knock-in reporter) PMID:24194600
- Uqcrc1: (TS22, RNA in situ) PMID:14681479; (TS23, RNA in situ) PMID:21267068
- Phlda1: (TS23, RNA in situ) PMID:21267068
- Plxnb1: (TS22, RNA in situ) PMID:14681479
- Tsc22d1: (TS22, RNA in situ) PMID:14681479
- Pygl: (TS22, RNA in situ) PMID:14681479
- Jund: (TS28, RT-PCR)
- Cd81: (TS22, RNA in situ) PMID:14681479
- Ticam1: (TS23, RNA in situ)
- Clmn: (TS23, RNA in situ) PMID:21267068
- Etv1: (TS23, RNA in situ)
- Gria1: (TS22, RNA in situ) PMID:14681479; (TS22, RNA in situ) PMID:17953485; 1 more
- Satb1 (special AT-rich sequence binding protein 1): (TS28, knock-in reporter) PMID:24194600; (TS23, RNA in situ); 1 more
- Tcf23: (TS23, RNA in situ)
- Atoh1: (TS23, RNA in situ)
- Elk1: (TS23, RNA in situ)
- Hcrtr1: (TS28, RT-PCR)
- Epb41l1: (TS28, knock-in reporter) PMID:24194600
- 4930555K19Rik (RIKEN cDNA 4930555K19 gene): (TS23, RNA in situ)
- Aldh1a2: (TS22, immunohistochemistry) PMID:32562756; (TS22, RNA in situ) PMID:14681479; 1 more
- Klhl8: (TS28, knock-in reporter) PMID:24194600
- Ddx5: (TS22, RNA in situ) PMID:14681479
- Arx: (TS22, RNA in situ) PMID:14681479; (TS22, RNA in situ) PMID:17953485
- Txk: (TS23, RNA in situ) PMID:21267068
- Spic: (TS23, RNA in situ)
- Ptpn18: (TS28, RT-PCR)
- Dbn1: (TS28, knock-in reporter) PMID:24194600
- Nkx2-1: (TS22, RNA in situ) PMID:14681479
- Tfdp1: (TS23, western) PMID:15282318
- Herpud2 (HERPUD family member 2): (TS28, knock-in reporter) PMID:24194600
- Fbxw7: (TS23, RNA in situ)
- Srgap3: (TS22, RNA in situ) PMID:14681479
- Nfatc2: (TS23, RNA in situ)
- Krtap11-1: (TS22, RNA in situ) PMID:12466854
- Macf1: (TS23, RNA in situ)
- Acsl1: (TS22, RNA in situ) PMID:14681479
- Ubr7: (TS23, RNA in situ)
- Fbn2: (TS23, RNA in situ); (TS28, RNA in situ)
- Carf: (TS28, knock-in reporter) PMID:24194600
- Tmprss11a: (TS28, RT-PCR)
- Zscan22: (TS23, RNA in situ)
- Anxa11 (annexin A11): (TS22, RNA in situ) PMID:14681479
- Gcm2: (TS23, RNA in situ)
- Pten (phosphatase and tensin homolog): (TS23, RNA in situ) PMID:10381580
- Hprt1: (TS22, RNA in situ) PMID:14681479
- Kbtbd3 (kelch repeat and BTB (POZ) domain containing 3): (TS23, RNA in situ)
- Cyp7b1: (TS28, RT-PCR)
- Cept1: (TS22, RNA in situ) PMID:14681479
- Mgll: (TS22, RNA in situ) PMID:14681479
- Selenop: (TS26, RNA in situ) PMID:18956332; (TS24, RNA in situ) PMID:18956332; 1 more
- Unc45a: (TS28, knock-in reporter) PMID:24194600
- Dmrt3: (TS23, RNA in situ); (TS22, RNA in situ) PMID:12609607; 1 more
- Serpina3n: (TS23, RNA in situ)
- Ephb1: (TS26, RT-PCR) PMID:19303107; (TS25, RNA in situ)
- Rpn1 (ribophorin I): (TS22, RNA in situ) PMID:14681479
- Rhbdf1: (TS28, knock-in reporter) PMID:24194600
- Esr2: (TS23, RNA in situ)
- Zfp36l1: (TS28, RT-PCR)
- Lztr1: (TS23, RNA in situ)
- Rfx4: (TS23, RNA in situ)
- Zfp148: (TS23, RNA in situ)
- Kif26b: (TS28, knock-in reporter) PMID:24194600
- Fzd8: (TS28, RT-PCR); (TS28, knock-in reporter)
- Pak4: (TS22, RNA in situ) PMID:14681479
- Bub1b: (TS22, RNA in situ) PMID:14681479
- Cd22: (TS28, RT-PCR)
- Tnnt3: (TS23, RNA in situ); (TS27, RNA in situ)
- Ca2: (TS22, RNA in situ) PMID:14681479; (TS23, RNA in situ) PMID:21267068
- Tcf12 (transcription factor 12): (TS22, RNA in situ) PMID:14681479; (TS23, RNA in situ)
- Jazf1: (TS28, knock-in reporter) PMID:24194600
- Pold1: (TS22, RNA in situ) PMID:14681479
- Pcdhg: (TS22, RNA in situ) PMID:14681479
- Rgs2: (TS28, RT-PCR)
- Mrps25: (TS28, knock-in reporter) PMID:24194600; (TS23, RNA in situ)
- Pola2: (TS22, RNA in situ) PMID:14681479
- Maz: (TS24, RNA in situ) PMID:29432158; (TS22, RNA in situ) PMID:29432158
- Apba2: (TS22, RNA in situ) PMID:14681479
- Gria4: (TS28, RT-PCR); (TS23, RNA in situ) PMID:21267068
- Mnat1: (TS28, RT-PCR)
- Ubash3a: (TS22, RNA in situ) PMID:12466854
- Taf1: (TS23, RNA in situ)
- Cdk4: (TS22, RNA in situ) PMID:14681479
- Dars1: (TS22, RNA in situ) PMID:14681479
- Htr2a: (TS28, RT-PCR)
- Wnt7a: (TS22, RNA in situ) PMID:14681479; (TS22, RNA in situ) PMID:17953485
- Brd9: (TS23, RNA in situ)
- Cd247: (TS28, RT-PCR)
- Smarcd3: (TS26, RT-PCR) PMID:19494835; (TS22, RT-PCR) PMID:19494835; 3 more
- Pakap: (TS23, RNA in situ) PMID:21267068
- Sart1 (squamous cell carcinoma antigen recognized by T cells 1): (TS28, knock-in reporter) PMID:24194600; (TS23, RNA in situ)
- Creb3l4: (TS23, RNA in situ)
- Nfkbie: (TS23, RNA in situ)
- Vav3: (TS23, RNA in situ) PMID:21267068
- Rock2: (TS23, RNA in situ)
- Zwilch: (TS28, knock-in reporter) PMID:24194600
- Aurkb: (TS28, RT-PCR)
- Phox2a: (TS23, RNA in situ)
- Zbtb32: (TS28, knock-in reporter) PMID:24194600
- Lamb1 (laminin B1): (TS28, RNA in situ)
- Vill: (TS23, RNA in situ) PMID:21267068
- Pcdh18: (TS28, knock-in reporter) PMID:24194600
- Sqstm1: (TS28, RT-PCR); (TS23, RNA in situ)
- Sp110: (TS23, RNA in situ)
- Anxa9: (TS23, RNA in situ) PMID:21267068
- Cbfa2t3: (TS23, RNA in situ)
- Cdx4 (caudal type homeobox 4): (TS23, RNA in situ)
- 1700088E04Rik: (TS28, knock-in reporter) PMID:24194600
- Skint9: (TS28, RT-PCR) PMID:18408721
- Tomm70a: (TS22, RNA in situ) PMID:14681479
- Pms1: (TS28, knock-in reporter) PMID:24194600; (TS23, RNA in situ)
- Lep (leptin): (TS28, RT-PCR)
- Mgst3: (TS22, RNA in situ) PMID:14681479; (TS23, RNA in situ) PMID:21267068
- Slc2a4: (TS28, RT-PCR)
- Gna11: (TS23, RNA in situ)
- Cdkn1a: (TS28, knock-in reporter) PMID:24194600
- Ece1: (TS28, northern) PMID:10811845
- Stox2: (TS28, knock-in reporter) PMID:24194600
- Ipo8: (TS28, knock-in reporter) PMID:24194600
- Trim59: (TS23, RNA in situ)
- Phf19 (PHD finger protein 19): (TS23, RNA in situ)
- Mlx (MAX-like protein X): (TS23, RNA in situ); (TS28, knock-in reporter) PMID:24194600
- Hesx1: (TS23, RNA in situ)
- Akap11: (TS28, knock-in reporter) PMID:24194600
- Pdlim1: (TS23, RNA in situ)
- Per2: (TS22, RNA in situ) PMID:14681479; (TS23, RNA in situ)
- Ap1s3: (TS23, RNA in situ) PMID:21267068
- Pgr: (TS23, RNA in situ)
- Pibf1: (TS28, knock-in reporter) PMID:24194600
- Hoxd13: (TS23, RNA in situ)
- Agr2: (TS22, RT-PCR) PMID:19494835; (TS26, RT-PCR) PMID:19494835; 1 more
- Rdx: (TS28, knock-in reporter) PMID:24194600
- Pard3b: (TS28, knock-in reporter) PMID:24194600
- Rgl2: (TS28, RT-PCR)
- Dhx29: (TS28, knock-in reporter) PMID:24194600
- Kpna1: (TS28, RT-PCR); (TS23, RNA in situ) PMID:21267068
- Adissp (adipose secreted signaling protein): (TS28, knock-in reporter) PMID:24194600
- Zbtb44 (zinc finger and BTB domain containing 44): (TS23, RNA in situ)
- Ssbp2: (TS28, knock-in reporter) PMID:24194600
- Slc13a1: (TS22, RNA in situ) PMID:14681479
- Dnajc3: (TS28, RT-PCR)
- Adcy7: (TS28, knock-in reporter); (TS28, RT-PCR)
- Zfp87: (TS23, RNA in situ)
- Hivep1: (TS23, RNA in situ)
- Sfrp1: (TS23, RNA in situ)
- Syne2: (TS22, RNA in situ) PMID:14681479
- Stat4 (signal transducer and activator of transcription 4): (TS23, RNA in situ)
- Utrn: (TS28, RT-PCR); (TS23, RNA in situ) PMID:21267068
- Zbtb7a: (TS23, RNA in situ)
- Prkar1b: (TS22, RNA in situ) PMID:14681479; (TS28, RT-PCR)
- Cct8: (TS22, RNA in situ) PMID:12466854
- Coq8b: (TS28, knock-in reporter) PMID:24194600
- Man1a: (TS22, RNA in situ) PMID:14681479; (TS23, RNA in situ) PMID:21267068
- Zbtb35: (TS23, RNA in situ)
- Npas2: (TS23, RNA in situ)
- Rnf113a1: (TS23, RNA in situ)
- Adamts15: (TS28, knock-in reporter) PMID:24194600
- Tfam (transcription factor A, mitochondrial): (TS23, RNA in situ)
- Aff3: (TS22, RNA in situ) PMID:14681479
- Gria2: (TS28, RT-PCR)
- Asb4: (TS22, RNA in situ) PMID:14681479; (TS23, RNA in situ) PMID:21267068; 1 more
- Zfp462: (TS23, RNA in situ)
- Atf4: (TS23, RNA in situ)
- Atp6v1d: (TS22, RNA in situ) PMID:14681479
- Phkg2: (TS28, knock-in reporter) PMID:24194600
- 2900026A02Rik: (TS23, RNA in situ) PMID:21267068
- Dusp14: (TS22, RNA in situ) PMID:14681479
- Atrip: (TS28, knock-in reporter) PMID:24194600
- Calm3: (TS22, RNA in situ) PMID:14681479
- Spint1: (TS28, RT-PCR) PMID:20152175
- Rest: (TS28, knock-in reporter) PMID:24194600
- G3bp1: (TS22, RNA in situ) PMID:14681479
- Rnf111: (TS23, RNA in situ)
- Dtx1: (TS22, RNA in situ) PMID:14681479; (TS22, RNA in situ) PMID:17953485
- Zfp526 (zinc finger protein 526): (TS23, RNA in situ)
- Tle1: (TS22, RNA in situ) PMID:14681479
- Zfp354a: (TS23, RNA in situ); (TS28, RT-PCR)
- Rev3l (REV3 like, DNA directed polymerase zeta catalytic subunit): (TS28, knock-in reporter) PMID:24194600; (TS22, RNA in situ) PMID:14681479
- H2-Oa: (TS23, RNA in situ) PMID:21267068
- Dip2a: (TS28, RT-PCR) PMID:20861081
- Mapk8ip3: (TS23, RNA in situ)
- Ablim1: (TS23, RNA in situ)
- Ext2: (TS22, RNA in situ) PMID:14681479
- Clca2: (TS28, RT-PCR)
- Lrp6: (TS22, RNA in situ) PMID:14681479
- Eef1a2: (TS28, RT-PCR)
- Lta4h: (TS22, RNA in situ) PMID:14681479
- Cux1: (TS23, RNA in situ); (TS22, RNA in situ) PMID:14681479
- Atp11a: (TS23, RNA in situ) PMID:21267068
- Trpc5: (TS28, knock-in reporter) PMID:24194600
- Emc6: (TS28, knock-in reporter) PMID:24194600
- Rpp14: (TS22, RNA in situ) PMID:14681479
- Nbr1: (TS23, RNA in situ)
- Csl: (TS22, RNA in situ) PMID:14681479
- Pfkp: (TS23, RNA in situ)
- Htr5b (5-hydroxytryptamine (serotonin) receptor 5B): (TS28, RT-PCR)
- Msx2: (TS23, RNA in situ)
- Gpx1 (glutathione peroxidase 1): (TS22, RNA in situ) PMID:14681479; (TS28, knock-in reporter) PMID:24194600
- Srebf2 (sterol regulatory element binding factor 2): (TS23, RNA in situ)
- Litaf: (TS23, RNA in situ)
- Isca1: (TS28, knock-in reporter) PMID:24194600
- Svep1: (TS23, RNA in situ) PMID:21267068
- Snai1: (TS22, RNA in situ) PMID:14681479; (TS23, RNA in situ)
- Mrps17: (TS23, RNA in situ)
- Hunk: (TS22, RNA in situ) PMID:12466854
- T: (TS23, RNA in situ)
- Daxx: (TS23, RNA in situ)
- Htr2b: (TS28, RT-PCR)
- Optn (optineurin): (TS22, RNA in situ) PMID:14681479; (TS22, RNA in situ) PMID:17953485
- Adar: (TS28, knock-in reporter) PMID:24194600
- Tbck: (TS28, knock-in reporter) PMID:24194600
- Col18a1: (TS22, RNA in situ) PMID:14681479; (TS28, knock-in reporter) PMID:24194600; 2 more
- Zfp60: (TS23, RNA in situ); (TS28, knock-in reporter) PMID:24194600
- Uncx: (TS23, RNA in situ)
- Tacc2: (TS23, RNA in situ)
- Papola: (TS22, RNA in situ) PMID:14681479
- Gsta2 (glutathione S-transferase, alpha 2 (Yc2)): (TS22, RNA in situ) PMID:14681479
- Paxbp1 (PAX3 and PAX7 binding protein 1): (TS22, RNA in situ) PMID:12466854; (TS22, RNA in situ) PMID:14681479
- Micall1: (TS23, RNA in situ) PMID:21267068
- C1qtnf7: (TS28, knock-in reporter) PMID:24194600
- Stmn1: (TS23, RNA in situ)
- Bhlhe22: (TS22, RNA in situ) PMID:14681479
- Ppp1r35: (TS28, knock-in reporter) PMID:24194600
- Zfp281: (TS23, RNA in situ)
- Plin3 (perilipin 3): (TS23, RNA in situ) PMID:21267068
- Sim2: (TS23, RNA in situ)
- Cd38: (TS22, RNA in situ) PMID:14681479; (TS28, RT-PCR)
- Gja1: (TS22, RNA in situ) PMID:14681479; (TS23, RNA in situ)
- Pcdh17: (TS22, RNA in situ) PMID:14681479
- Syne3: (TS28, knock-in reporter) PMID:24194600
- Pde2a: (TS22, RNA in situ) PMID:14681479
- Pbx4 (pre B cell leukemia homeobox 4): (TS23, RNA in situ)
- Rarg: (TS28, RNA in situ); (TS28, RT-PCR)
- Morc4: (TS23, RNA in situ)
- Ube3c: (TS28, knock-in reporter) PMID:24194600; (TS22, RNA in situ) PMID:14681479
- Bmpr1a: (TS23, RNA in situ)
- Plcl2: (TS22, RNA in situ) PMID:14681479
- Afap1l2: (TS28, knock-in reporter) PMID:24194600
- Zfp54: (TS23, RNA in situ)
- Fnta: (TS28, knock-in reporter) PMID:24194600; (TS28, RT-PCR)
- Zfp12: (TS23, RNA in situ)
- Nherf1: (TS23, RNA in situ)
- Nt5dc2: (TS23, RNA in situ) PMID:21267068
- Sqle: (TS28, RT-PCR)
- Rmp64: (TS28, knock-in reporter) PMID:24194600
- Rp9: (TS28, knock-in reporter) PMID:24194600
- Ccnd2 (cyclin D2): (TS22, RNA in situ) PMID:14681479; (TS28, RT-PCR)
- Adgrb2: (TS28, knock-in reporter)
- Plk2 (polo like kinase 2): (TS23, RNA in situ) PMID:21267068; (TS22, RNA in situ) PMID:14681479
- Tiparp: (TS28, knock-in reporter) PMID:24194600
- Kdm5d: (TS23, RNA in situ)
- Ptgir: (TS28, RT-PCR)
- Ndufs4: (TS22, RNA in situ) PMID:14681479
- Pacsin2: (TS28, knock-in reporter) PMID:24194600
- Tyro3: (TS28, RNase protection) PMID:7857657
- Notch2: (TS28, RT-PCR)
- Trac: (TS28, RT-PCR)
- Snx18: (TS23, RNA in situ) PMID:21267068; (TS28, knock-in reporter) PMID:24194600
- Atp6v1a: (TS22, RNA in situ) PMID:14681479
- Cdk14: (TS22, RNA in situ) PMID:14681479
- Zbtb40: (TS23, RNA in situ)
- Kmt2a: (TS23, RNA in situ)
- Arhgef12: (TS28, knock-in reporter) PMID:24194600; (TS23, RNA in situ)
- Atxn1: (TS23, RNA in situ)
- Grin2b (glutamate receptor, ionotropic, NMDA2B (epsilon 2)): (TS28, RT-PCR)
- Slc52a3: (TS23, RNA in situ)
- Jup (junction plakoglobin): (TS23, RNA in situ) PMID:21267068; (TS28, knock-in reporter) PMID:24194600; 1 more
- Prkcz: (TS24, RNA in situ) PMID:16931174; (TS22, RNA in situ) PMID:16931174; 2 more
- Hoxa1: (TS23, RNA in situ)
- Vldlr: (TS22, RNA in situ) PMID:14681479
- Nr2c1: (TS23, RNA in situ)
- Tnc: (TS28, northern) PMID:1717349; (TS25, northern) PMID:1717349
- Guk1: (TS22, RNA in situ) PMID:14681479

Further genes annotated to more specific terms (131):
Arrdc1, Tpbg, Hectd1, Psca, Mrtfa, BC002059, Sorcs1, Scnn1g, Ssh3, Ncoa2, Map7, Wnt2b, Clca3b, Aplp2, Vip, Fgfbp1, Abcc6, Cdcp1, Des, Pdlim7, Uchl5, S100a1, Nfkb1, Bnc1, Rxra,
Lamc2, Klf5, Bmpr2, Gstt3, Sema4g, Slc18a3, Rassf6, Foxd2, Arhgef19, Lama5, Tgfb1, S100a14, Cygb, Hephl1, Nectin4, Aqp3, Jag2, Maff, Dynlt3, Tbc1d1, Ribc2, Pkd2, Plekhg3, Mal2, Serpinb1a,
Smtn, Wnt3a, Sod2, Ptp4a1, Hip1r, Cyb5b, Baalc, Wnt6, Cxcl14, Krt15, Tbc1d8, Rspo3, Gtf2ird1, Mir674, Emcn, Psd, Pkd1, Fgf10, Lgr5, Pdgfc, Cldn2, Tacstd2, Mbnl2, Mir709, Ppp2r3a,
Krt13, Eva1b, Foxc2, H2-T10, Eln, Mmp23, Cldn5, Kcnh5, Perp, Fabp4, Filip1, Prom1, Ppfibp2, Pno1, Irag1, Snx5, Elavl4, Cxcl15, Lgr6, Trim8, Prph, H2-T22, Scara5, Gria3, Dkk2,
Gpx2, Bcl2l14, Epb41l2, Epas1, Txnl1, Sfi1, Hr, Ptpn13, Ppp1r12a, Mir202, Sema3f, Ppl, Btf3, Nrp2, Ccn5, Nefm, Bmp2, Cdca7l, Anxa1, Sdc4, Flcn, Mir137, B4galnt2, Chrm3, Plch2,
Myc, Cx3cl1, Gpr35, Stxbp2, Rspo2, Krt10

Structure: bladder
The bladder (BL) (TS:22-TS:28) is comprised of urothelium of bladder (subdivided into layers and cell types), lamina propria of bladder (subdivided into layers), detrusor muscle of bladder and surrounded by an outer layer of bladder (subdivided into serosa of bladder or adventitia of bladder). Also includes vasculature of bladder and nerve of bladder. Derived from primitive bladder (TS:19-21). Bladder is also subdivided into regions; bladder fundus and bladder neck (subdivided into bladder trigone and ventral bladder neck). Part of the urogenital sinus and part of the urinary system.
Identifier: EMAPA:18321
Parent terms: part of urinary system; part of urogenital sinus; part of lower urinary tract
Child terms with annotated genes: urothelium of bladder (369); detrusor muscle of bladder (160); vasculature of bladder (48); lamina propria of bladder (136); nerve of bladder (15); bladder fundus (269); bladder wall (48); bladder mucosa (10); outer layer of bladder (79); bladder neck (197)
